Relations of Homo sapiens CFAP47 in curated interaction databases, through Pathway Commons

CFAP47 interacts with ANLN (BioGRID) [PMID 31586073]; BRCA1 (BioGRID) [PMID 26831064]; CFTR (IntAct) [PMID 35156780]; ESR1 (IntAct) [PMID 25604459]; ESR2 (IntAct) [PMID 25604459]; RNF123 (BioGRID) [PMID 29676528]; RPL35 (IntAct/BioGRID) [PMID 30021884]; SRP54 (IntAct/BioGRID) [PMID 28514442]; UBB (IntAct/BioGRID) [PMID 28514442, 33961781].